# DMS-273

Organism: Homo sapiens
Source: Harmonizome dataset GDSC Cell Line Gene Expression Profiles
Set type: cell line
Association: gene-cell line associations by differential expression of gene across cell lines
Measurement: gene expression by microarray

disease: carcinoma, small cell (Cell Line Ontology, CLO_0002797)

High expression (146):
SCMH1, SCNM1, NFYC, TARS2, UTP11, PRUNE1, CTPS1, VPS72, PSMD4, PI4KB, PIP5K1A, RFX5, MYCBP, SETDB1, ARNT, PRRG3, PSMB4, RLF, CERS2, RRAGC, CAP1, ZFP69B, PABPC4, ZMPSTE24, NDUFS5,
PPIE, ENSA, GOLPH3L, PPT1, MACF1, MCL1, POU3F1, RIOX2, KCNJ3, PUDP, RCC1, OXCT2, MINDY1, CDC42SE1, TRAP1, OPRK1, SH3GL2, PPP5C, MYCL, NEUROD1, RGS16, TRIT1, POGZ, GARS1, RBM28,
ATP2B3, P2RY14, BLMH, RUVBL1, RABGGTB, GABRA5, ASNSD1, RIMS3, RABEPK, SPINK4, PPM1G, PRDM13, THBS4, ZFX, PSMG1, MPPE1, SDHAF3, CDKAL1, BMP8B, HDAC3, TIMM8A, MRPS27, PCOLCE2, DACH1, NHLH1,
EIF1AX, CHRNA1, ABCA5, REC8, ASNS, CEBPZ, SNCB, SLN, PAXIP1, APOC1, PAPSS1, COLGALT2, RAB26, PCCB, SLC38A4, MLXIPL, TIMM44, RAPGEF5, FASTKD4, UCP1, MFAP4, SLC25A13, SCML2, ESM1, LPL,
SLC17A7, MYC, PUS7, LAS1L, SLC35G2, WASF3, CHST10, IPO7, ZNF282, POLD2, CPVL, USP10, PLAAT1, TMX1, FGF21, KIAA1614, SLC25A22, DDX56, POLR3E, CDH22, LSM8, KLHL23, HBE1, NRCAM, TRIM9,
COPS6, PMAIP1, OLIG2, ROR2, PWP2, SCHIP1, PODXL2, CA5BP1, ZBTB18, SEC14L5, SIAH2, SRPK3, QTRT1, TRPC1, LSM7, TSHR, ORC5, HPRT1, SLC25A6, ZIC3, EXOSC5

Low expression (140):
DDAH2, ABCC2, KCNE2, TTN, OPLAH, IL6R, DNAAF1, HCRT, TMEM144, PRSS21, DCHS2, CAVIN2, H2AJ, UTRN, KITLG, EHBP1L1, RGR, SIGLEC8, SLC22A1, TM7SF3, RAB1B, MAP3K8, LILRA1, PARD6B, SGCA,
IGLL1, B3GALT1, BDNF, ENPP3, HYAL4, ISG20, HOXB8, CA3, OR52A1, TULP2, RAB11A, TRAT1, GALNT4, CDK2AP2, WASHC4, STAT6, GCNT4, FAM215A, SPP2, AP3S2, TMEM134, F13B, PRICKLE3, NRIP2, ACRV1,
COL26A1, GSTO1, CPN2, PARP3, NES, RBM19, TMBIM1, FABP1, MCHR1, NUDT13, KCNN4, ANGPT4, MAFK, LAMB3, SLC6A6, MYOZ1, CACNG3, CLCN1, VPS28, ACE, IL17B, HLA-DQB1, SIGLEC5, CAPN1, POU1F1,
PLEC, GOLGA2, GH1, DCLRE1C, MBL2, CYB5R3, PIK3CG, IL5, LCP1, GZMM, GRB7, DAZAP2, ZMYND10, AKR1C4, ANGPT2, ALDH1A1, NDOR1, HOXB13, ABCA7, H4C7, GCGR, SORCS3, CD1E, RNF19A, RNASEL,
FKBP2, SCN10A, CRTAM, TUT7, VPS33B, GHSR, DPEP3, LRRTM2, IL36A, CAPN3, HOXB6, RBMY2FP, IL36RN, YIPF3, RHBG, SFTPC, LTC4S, RS1, TRPM8, PAOX, LMOD1, IL18R1, CSF3, STN1, DERL2,
ROPN1B, MEOX2, ALDOAP2, TGM3, MRPL49, PCDHB8, ILK, COASY, PPFIBP2, LRRC14, BST1, TMEM156, EFEMP2, PF4, CYP2A13
